Organism: Caenorhabditis elegans
Source: WormEnrichr library GO Molecular Function AutoRIF Predicted zscore
Set type: genes predicted for the term from their co-expression with genes already linked to it

Genes (200):
agt-1, alkb-7, arx-5, athp-1, B0250.7, B0564.2, bath-11, bath-12, bath-14, bath-19, bath-21, bath-22, bath-3, bath-7, bmk-1, btb-20, btb-3, btf-1, C01G12.12, C06A5.8, C16A11.3, C16A11.4, C16A11.5, C16C4.18, C16C8.14,
C16C8.21, C27F2.7, C38D4.7, C40A11.8, C46C2.3, C48B4.10, C56A3.10, cars-2, chl-1, cin-4, csn-5, cyn-13, ddx-10, ddx-35, dhps-1, dhs-11, dna-2, duo-1, dyf-17, egc-1, eri-3, exo-3, F07B7.1, F07F6.7, F10E7.2,
F14D2.14, F14D2.5, F14D2.8, F19B2.12, F20B6.5, F29A7.6, F35D11.4, F35H10.5, F37D6.3, F40H6.6, F41G4.7, F52C6.3, F54D10.4, F59A7.7, F59H6.14, F59H6.2, F59H6.3, fbxa-106, fbxa-121, fbxa-122, fbxa-140, fbxa-193, fbxa-197, fbxa-203, fbxa-207,
fbxa-212, fbxa-95, fbxc-45, gtf-2H4, gtsf-1, hcp-4, herd-1, heri-1, him-1, him-6, hpo-38, hrpl-1, htp-3, iff-1, immt-2, JC8.4, K05C4.4, K08F11.6, K11D2.1, K11H12.1, K11H3.4, kca-1, lbp-9, lido-13, lido-14,
lsm-5, lsy-13, M116.2, M116.5, M162.9, mat-3, mrpl-38, mrpl-40, msh-6, mtrf-1L, mut-7, nefr-1, npp-6, nud-1, parn-1, pid-3, pid-4, polh-1, polq-1, prde-1, prdx-6, pssy-2, R03D7.2, R05H5.4, rad-54.B,
rnf-113, rod-1, rpl-11.1, rps-25, rrf-3, rsp-5, sdha-2, sep-1, smc-4, smg-8, smgl-2, smr-1, spd-1, such-1, T12D8.10, T23H2.3, T26G10.1, T26G10.7, T28A8.8, tac-1, tag-281, tbca-1, tdrd-3, top-3A, trmt-6,
trr-1, ubxn-1, ulp-3, W02F12.1, W09B7.1, W09C5.12, W09G3.1, xpb-1, Y102A5C.35, Y102A5C.36, Y102A5C.5, Y102A5C.6, Y105E8A.28, Y111B2A.21, Y116A8C.10, Y17G7B.12, Y37H2A.18, Y37H2A.7, Y38F2AL.6, Y43F11A.6, Y45F10C.6, Y47H10A.6, Y48A5A.3, Y48B6A.13, Y48G1BL.5,
Y48G1BM.8, Y50D4A.6, Y51H7C.7, Y53C10A.1, Y53F4B.9, Y54E5A.5, Y54F10AM.11, Y54G2A.36, Y54G9A.9, Y55F3AM.21, Y57A10A.2, Y57A10A.3, Y65B4BL.3, Y66D12A.19, Y67D8C.6, Y69H2.7, Y71F9B.2, Y71H2B.11, Y71H2B.5, Y80D3A.11, Y80D4G.1, zhit-3, zim-3, ZK512.2, ZK637.6

Gene list: RNA 7-methylguanosine cap binding (GO:0000340)
